GO term: Golgi apparatus (part 3 of 3)
Species: Arabidopsis thaliana
Database: Gene Ontology annotations
Description: A membrane-bound cytoplasmic organelle of the endomembrane system that further processes the core oligosaccharides (e.g. N-glycans) added to proteins in the endoplasmic reticulum and packages them into membrane-bound vesicles. The Golgi apparatus operates at the intersection of the secretory, lysosomal, and endocytic pathways.
Identifier: GO:0005794
Synonyms: Golgi complex
Parent terms: is a intracellular membrane-bounded organelle; part of cytoplasm; part of endomembrane system
Child terms with annotated genes: Golgi membrane (493); GARP complex (6); Golgi lumen (1); cis-Golgi network (20); COG complex (16); COPI vesicle coat (15); clathrin coat of trans-Golgi network vesicle (13); Ric1-Rgp1 guanyl-nucleotide exchange factor complex (3); Golgi apparatus subcompartment (420); TRAPPII protein complex (8); TRAPPIII protein complex (4)
Aspect: cellular component
Evidence codes: EXP inferred from experiment; HDA high-throughput direct assay; IBA biological aspect of ancestor; IC inferred by curator; IDA direct assay; IEA electronic annotation; IPI physical interaction; ISM sequence model; ISS sequence or structural similarity; NAS non-traceable author statement; RCA reviewed computational analysis; TAS traceable author statement

Genes annotated directly: located in, IEA, continued:
- AT3G16270 (ENTH/VHS family protein)
- AT3G23350 (ENTH/VHS family protein)
- AT3G46540 (ENTH/VHS family protein)
- AT3G50860 (Clathrin adaptor complex small chain family protein)
- AT3G52760 (Integral membrane Yip1 family protein)
- AT3G59290 (ENTH/VHS family protein)
- AT3G63460 (transducin family protein / WD-40 repeat family protein)
- AT4G02030 (Vps51/Vps67 family (components of vesicular transport) protein)
- AT4G02650 (ENTH/ANTH/VHS superfamily protein)
- AT4G11380 (Adaptin family protein)
- AT4G12780 (Chaperone DnaJ-domain superfamily protein)
- AT4G23460 (Adaptin family protein)
- AT4G24550 (Clathrin adaptor complexes medium subunit family protein)
- AT4G25940 (ENTH/ANTH/VHS superfamily protein)
- AT4G29850 (transmembrane protein (DUF872))
- AT4G30240 (Syntaxin/t-SNARE family protein)
- AT4G32285 (ENTH/ANTH/VHS superfamily protein)
- AT4G34450 (coatomer gamma-2 subunit, putative / gamma-2 coat protein, putative / gamma-2 COP)
- AT4G35410 (Clathrin adaptor complex small chain family protein)
- AT4G40080 (ENTH/ANTH/VHS superfamily protein)
- AT5G05670 (signal recognition particle binding protein)
- AT5G10410 (ENTH/ANTH/VHS superfamily protein)
- AT5G11490 (adaptin family protein)
- AT5G35200 (ENTH/ANTH/VHS superfamily protein)
- AT5G41950 (Tetratricopeptide repeat (TPR)-like superfamily protein)
- AT5G46630 (Clathrin adaptor complexes medium subunit family protein)
- AT5G55290 (ATPase, V0 complex, subunit E)
- AT5G57200 (ENTH/ANTH/VHS superfamily protein)
- AT5G65370 (ENTH/ANTH/VHS superfamily protein)
- ATBETAFRUCT4 (Glycosyl hydrolases family 32 protein)
- ATFP8 (Ras-related small GTP-binding family protein)
- ATGRIP (Golgi-localized GRIP domain-containing protein)
- AtIPCS2 (Inositol phosphorylceramide synthase 2)
- ATMIN7 (HOPM interactor 7)
- CLUB (CLUB)
- EDR1 (Protein kinase superfamily protein)
- GAMMA-ADAPTIN 1 (gamma-adaptin 1)
- HAP13 (Clathrin adaptor complexes medium subunit family protein)
- IRT1 (iron-regulated transporter 1)
- KEA4 (K+ efflux antiporter 4)
- KEA5 (K+ efflux antiporter 5)
- KEA6 (K+ efflux antiporter 6)
- KEG (protein kinases;ubiquitin-protein ligase)
- MAG1 (Calcineurin-like metallo-phosphoesterase superfamily protein)
- NHX5 (sodium hydrogen exchanger 5)
- NHX6 (Na+/H+ antiporter 6)
- PAT2 (protein affected trafficking 2)
- PEN3
- PI-4KBETA1 (phosphatidylinositol 4-OH kinase beta1)
- PI-4KBETA2 (phosphatidylinositol 4-OH kinase beta2)
- RABA1d (RAB GTPase homolog A1D)
- RPA (root and pollen arfgap)
- SFC (ARF GTPase-activating protein)
- SIK1 (Protein kinase superfamily protein)
- SNX1 (sorting nexin 1)
- SNX2a (sorting nexin 2A)
- SNX2b (sorting nexin 2B)
- STL2P (SEC12P-like 2 protein)
- SWEET9 (Nodulin MtN3 family protein)
- SYP121 (syntaxin of plants 121)
- TNO1 (TGN-related, localized SYP41 interacting protein)
- UNE18 (Oxysterol-binding family protein)
- USPL1 (unknown seed protein like 1)
- VPS26A (vacuolar protein sorting 26A)
- VPS26B (vacuolar protein sorting 26B)
- VPS35A (vacuolar protein sorting-associated 35A-like protein)
- VPS35B (VPS35 homolog B)
- VPS35C (VPS35 homolog C)
- WPP1 (WPP domain protein 1)
- WPP2 (WPP domain protein 2)
- ZIP4

Genes annotated directly: located in, ISM (138):
- DUR (NAD(P)-binding Rossmann-fold superfamily protein)
- CSLB02 (cellulose synthase-like B)
- AT1G77580 (filament-like protein (DUF869))
- AT2G31990 (Exostosin family protein)
- AT4G11350 (transferring glycosyl group transferase (DUF604))
- AT1G68710 (ATPase E1-E2 type family protein / haloacid dehalogenase-like hydrolase family protein)
- SFH3 (SEC14-like 3)
- AT5G01250 (alpha 1,4-glycosyltransferase family protein)
- AT5G11980 (conserved oligomeric Golgi complex component-related / COG complex component-like protein)
- AT2G25300 (Galactosyltransferase family protein)
- CSLE1 (cellulose synthase like E1)
- CSLB01 (cellulose synthase-like B1)
- AT3G01620 (beta-1,4-N-acetylglucosaminyltransferase family protein)
- AT1G71360 (Galactose-binding protein)
- AT5G41250 (Exostosin family protein)
- AT3G27540 (beta-1,4-N-acetylglucosaminyltransferase family protein)
- SPPL5 (SIGNAL PEPTIDE PEPTIDASE-LIKE 5)
- AT1G73430 (sec34-like family protein)
- AT1G04930 (hydroxyproline-rich glycoprotein family protein)
- AT4G19900 (alpha 1,4-glycosyltransferase family protein)
- AT5G57100 (Nucleotide/sugar transporter family protein)
- AT5G03180 (RING/U-box superfamily protein)
- AT1G33250 (beta-1,3-n-acetylglucosaminyltransferase radical fringe protein, putative (DUF604))
- CSLB04 (cellulose synthase-like B4)
- AT1G53100 (Core-2/I-branching beta-1,6-N-acetylglucosaminyltransferase family protein)
- AT1G16225 (Target SNARE coiled-coil domain protein)
- PIT1 (RING/FYVE/PHD zinc finger superfamily protein)
- AXS1 (UDP-D-apiose/UDP-D-xylose synthase 1)
- AT4G39170 (Sec14p-like phosphatidylinositol transfer family protein)
- AT2G43490 (Ypt/Rab-GAP domain of gyp1p superfamily protein)
- AT4G31740 (Sec1/munc18-like (SM) proteins superfamily)
- GPT2 (glucose-6-phosphate/phosphate translocator 2)
- CSLB03 (cellulose synthase-like B3)
- FUT13 (fucosyltransferase 13)
- AT5G57500 (Galactosyltransferase family protein)
- GME (GDP-D-mannose 3',5'-epimerase)
- AT5G47510 (Sec14p-like phosphatidylinositol transfer family protein)
- AT1G61050 (alpha 1,4-glycosyltransferase family protein)
- AT4G34360 (S-adenosyl-L-methionine-dependent methyltransferases superfamily protein)
- AT4G38310 (Galactosyl transferase GMA12/MNN10 family protein)
- MEE25 (NAD(P)-binding Rossmann-fold superfamily protein)
- SPPL2 (SIGNAL PEPTIDE PEPTIDASE-LIKE 2)
- AT5G14480 (beta-1,4-N-acetylglucosaminyltransferase family protein)
- AT2G21520 (Sec14p-like phosphatidylinositol transfer family protein)
- AT5G43710 (Glycosyl hydrolase family 47 protein)
- AT2G38150 (alpha 1,4-glycosyltransferase family protein)
- SEC14 (Sec14p-like phosphatidylinositol transfer family protein)
- AT5G24740 (vacuolar protein sorting-associated protein, putative (DUF1162))
- AT1G65920 (Regulator of chromosome condensation (RCC1) family with FYVE zinc finger domain-containing protein)
- AT4G13990 (Exostosin family protein)
- AT1G55690 (Sec14p-like phosphatidylinositol transfer family protein)
- XID (myosin XI D)
- AT1G75370 (Sec14p-like phosphatidylinositol transfer family protein)
- CBSX4 (Cystathionine beta-synthase (CBS) family protein)
- AT1G06210 (ENTH/VHS/GAT family protein)
- DD46 (Galactosyltransferase family protein)
- AT3G08790 (ENTH/VHS/GAT family protein)
- UXS6 (UDP-XYL synthase 6)
- AT5G45310 (coiled-coil protein)
- AT3G04960 (trichohyalin, putative (DUF3444))
- AT2G25350 (Phox (PX) domain-containing protein)
- AT1G01570 (transferring glycosyl group transferase (DUF604))
- AT5G16280 (Tetratricopeptide repeat (TPR)-like superfamily protein)
- EYE (conserved oligomeric Golgi complex component-related / COG complex component-like protein)
- AT3G05000 (Transport protein particle (TRAPP) component)
- AT1G11730 (Galactosyltransferase family protein)
- RHD1 (NAD(P)-binding Rossmann-fold superfamily protein)
- AT1G67880 (beta-1,4-N-acetylglucosaminyltransferase family protein)
- AT4G18570 (Tetratricopeptide repeat (TPR)-like superfamily protein)
- AT1G33430 (Galactosyltransferase family protein)
- AT2G34200 (RING/FYVE/PHD zinc finger superfamily protein)
- LEJ1 (Cystathionine beta-synthase (CBS) family protein)
- AT2G16380 (Sec14p-like phosphatidylinositol transfer family protein)
- AT1G19650 (Sec14p-like phosphatidylinositol transfer family protein)
- RHS8 (root hair specific 8)
- AT4G14600 (Target SNARE coiled-coil domain protein)
- CSLD6 (cellulose synthase-like D6)
- AT1G76970 (Target of Myb protein 1)
- BLI (BLISTER)
- CSLG2 (cellulose synthase like G2)
- AT2G05320 (beta-1,2-N-acetylglucosaminyltransferase II)
- RUG3 (Regulator of chromosome condensation (RCC1) family protein)
- IP5PI (inositol polyphosphate 5-phosphatase I)
- AT4G24840 (oligomeric golgi complex subunit-like protein)
- SYP21 (syntaxin of plants 21)
- AT4G32120 (Galactosyltransferase family protein)
- AT2G32750 (Exostosin family protein)
- AT2G32430 (Galactosyltransferase family protein)
- AT1G63750 (Disease resistance protein (TIR-NBS-LRR class) family)
- AGD6 (ARF-GAP domain 6)
- AT4G00295 (fringe-like protein)
- AT3G47660 (Regulator of chromosome condensation (RCC1) family protein)
- AT2G38152 (alpha 1,4-glycosyltransferase family protein)
- AT1G74680 (Exostosin family protein)
- CSLD1 (cellulose synthase-like D1)
- AT4G20460 (NAD(P)-binding Rossmann-fold superfamily protein)
- NAC052 (NAC domain containing protein 52)
- AT3G48970 (Heavy metal transport/detoxification superfamily protein)
- AT3G09020 (alpha 1,4-glycosyltransferase family protein)
- VPS34 (vacuolar protein sorting 34)
- AT2G13290 (beta-1,4-N-acetylglucosaminyltransferase family protein)
- CRB (chloroplast RNA binding protein)
- AT5G41940 (Ypt/Rab-GAP domain of gyp1p superfamily protein)
- SYP72 (syntaxin of plants 72)
- AT1G62120 (Mitochondrial transcription termination factor family protein)
- AT5G11580 (Regulator of chromosome condensation (RCC1) family protein)
- AT1G74830 (myosin-binding protein, putative (Protein of unknown function, DUF593))
- AT1G57730 (RING/U-box superfamily protein)
- AT4G01395 (conserved oligomeric Golgi complex subunit 4)
- AT5G53910 (RING/U-box superfamily protein)
- EDA5 (Exostosin family protein)
- AT3G59570 (Ypt/Rab-GAP domain of gyp1p superfamily protein)
- AT3G02510 (Regulator of chromosome condensation (RCC1) family protein)
- AT5G23700 (coiled-coil protein)
- AT4G14368 (Regulator of chromosome condensation (RCC1) family protein)
- AT3G50380 (vacuolar protein sorting-associated protein, putative (DUF1162))
- AT1G07850 (transferring glycosyl group transferase (DUF604))
- AT5G41460 (transferring glycosyl group transferase (DUF604))
- GT13 (galactosyltransferase 13)
- CSLB06 (cellulose synthase-like B6)
- AT1G08280 (Glycosyltransferase family 29 (sialyltransferase) family protein)
- AT1G32930 (Galactosyltransferase family protein)
- GMD1 (GDP-D-mannose 4,6-dehydratase 1)
- AT5G63060 (Sec14p-like phosphatidylinositol transfer family protein)
- AT4G23490 (fringe-like protein (DUF604))
- AT1G12990 (beta-1,4-N-acetylglucosaminyltransferase family protein)
- AT5G56160 (Sec14p-like phosphatidylinositol transfer family protein)
- GolS3 (galactinol synthase 3)
- AXS2 (UDP-D-apiose/UDP-D-xylose synthase 2)
- ATCSLB05 (Cellulose synthase family protein)
- AT1G34270 (Exostosin family protein)
- AT2G37730 (glycosyltransferase (DUF604))
- AT5G38380 (zinc transporter)
- AGD15 (ARF-GAP domain 15)
- GNA1 (glucose-6-phosphate acetyltransferase 1)
- AT1G47830 (SNARE-like superfamily protein)
- AT5G39630 (Vesicle transport v-SNARE family protein)
- AT2G20930 (SNARE-like superfamily protein)

Genes annotated directly: located in, IEA; ISM (24):
VPS15, VPS45, AT2G19790, HIT1, AT1G50970, TRS120, AGD7, SYP41, SYP52, AT5G02280, SYP51, VPS54, ARFB1A, ARFB1C, SYP61, SYP42, AT1G51160, AT5G54750, AT5G58030, GB1, ARFD1A, AP19, ARFC1, ARFB1B

Genes annotated directly: located in, ISS; IEA (6):
- AT5G49680 (SABRE-like protein)
- AT5G58980 (Neutral/alkaline non-lysosomal ceramidase)
- AT2G38010 (Neutral/alkaline non-lysosomal ceramidase)
- SAB (HYPERSENSITIVE TO PI STARVATION 4)
- AT5G47490 (RGPR-like protein)
- AT1G07380 (Neutral/alkaline non-lysosomal ceramidase)

Genes annotated directly: is active in, IBA | located in, ISM (24):
- ATCSLA15 (Nucleotide-diphospho-sugar transferases superfamily protein)
- AT3G12100 (Cation efflux family protein)
- AT4G27480 (Core-2/I-branching beta-1,6-N-acetylglucosaminyltransferase family protein)
- CSLA11 (cellulose synthase like A11)
- CSLA14 (cellulose synthase like A14)
- FUT3 (fucosyltransferase 3)
- GATL6 (galacturonosyltransferase 6)
- FUT6 (fucosyltransferase 6)
- AT5G15050 (Core-2/I-branching beta-1,6-N-acetylglucosaminyltransferase family protein)
- FUT4 (fucosyltransferase 4)
- RABH1c (RAB GTPase homolog H1C)
- CSLA10 (cellulose synthase-like A10)
- AT2G30710 (Ypt/Rab-GAP domain of gyp1p superfamily protein)
- FUT9 (fucosyltransferase 9)
- FUT8 (fucosyltransferase 8)
- AT5G16300 (Vps51/Vps67 family (components of vesicular transport) protein)
- CSLA03 (cellulose synthase-like A3)
- CSLA07 (cellulose synthase like)
- AT3G15350 (Core-2/I-branching beta-1,6-N-acetylglucosaminyltransferase family protein)
- ATCSLA09 (Nucleotide-diphospho-sugar transferases superfamily protein)
- CSLA01 (cellulose synthase-like A01)
- FUT2 (fucosyltransferase 2)
- FUT5 (fucosyltransferase 5)
- AT4G03340 (Core-2/I-branching beta-1,6-N-acetylglucosaminyltransferase family protein)

Genes annotated directly: is active in, IBA | located in, IEA; ISM (5):
ARF3, FUT10, MEMB11, MEMB12, VTI13

Shown not to apply (191):
- AAC1: located in, RCA PMID:22430844
- ACO3: located in, RCA PMID:22430844
- ADH1: located in, RCA PMID:22430844
- ADK1: located in, RCA PMID:22430844
- APX3: located in, RCA PMID:22430844
- ASP2: located in, RCA PMID:22430844
- AT1G06030: located in, RCA PMID:22430844
- AT1G07660: located in, RCA PMID:22430844
- AT1G07820: located in, RCA PMID:22430844
- AT1G07920: located in, RCA PMID:22430844
- AT1G07930: located in, RCA PMID:22430844
- AT1G07940 (GTP binding Elongation factor Tu family protein): located in, RCA PMID:22430844
- AT1G27400: located in, RCA PMID:22430844
- AT1G33120: located in, RCA PMID:22430844
- AT1G34030: located in, RCA PMID:22430844
- AT1G57720: located in, RCA PMID:22430844
- AT1G58684: located in, RCA PMID:22430844
- AT1G58983: located in, RCA PMID:22430844
- AT1G59359: located in, RCA PMID:22430844
- AT1G67430: located in, RCA PMID:22430844
- AT1G72730 (DEA(D/H)-box RNA helicase family protein): located in, RCA PMID:22430844
- AT1G76400: located in, RCA PMID:22430844
- AT2G01250: located in, RCA PMID:22430844
- AT2G04390 (Ribosomal S17 family protein): located in, RCA PMID:22430844
- AT2G05220: located in, RCA PMID:22430844
- AT2G07698: located in, RCA PMID:22430844
- AT2G09990: located in, RCA PMID:22430844
- AT2G16360: located in, RCA PMID:22430844
- AT2G17360: located in, RCA PMID:22430844
- AT2G20420: located in, RCA PMID:22430844
- AT2G20450: located in, RCA PMID:22430844
- AT2G21580: located in, RCA PMID:22430844
- AT2G27710: located in, RCA PMID:22430844
- AT2G27720 (60S acidic ribosomal protein family): located in, RCA PMID:22430844
- AT2G31390: located in, RCA PMID:22430844
- AT2G31610: located in, RCA PMID:22430844
- AT2G34250: located in, RCA PMID:22430844
- AT2G37190: located in, RCA PMID:22430844
- AT2G39390 : located in, RCA PMID:22430844
- AT2G40010 : located in, RCA PMID:22430844
- AT2G41840: located in, RCA PMID:22430844
- AT2G44120 (Ribosomal protein L30/L7 family protein): located in, RCA PMID:22430844
- AT3G02560: located in, RCA PMID:22430844
- AT3G04840: located in, RCA PMID:22430844
- AT3G04920: located in, RCA PMID:22430844
- AT3G09200: located in, RCA PMID:22430844
- AT3G09500: located in, RCA PMID:22430844
- AT3G09680: located in, RCA PMID:22430844
- AT3G10090: located in, RCA PMID:22430844
- AT3G10610: located in, RCA PMID:22430844
- AT3G11250: located in, RCA PMID:22430844
- AT3G12390: located in, RCA PMID:22430844
- AT3G13410: located in, RCA PMID:22430844
- AT3G22230: located in, RCA PMID:22430844
- AT3G45030: located in, RCA PMID:22430844
- AT3G45930: located in, RCA PMID:22430844
- AT3G46320: located in, RCA PMID:22430844
- AT3G46430 (ATP synthase): located in, RCA PMID:22430844
- AT3G49910: located in, RCA PMID:22430844
- AT3G53430: located in, RCA PMID:22430844
- AT3G53730: located in, RCA PMID:22430844
- AT3G53870: located in, RCA PMID:22430844
- AT3G58700: located in, RCA PMID:22430844
- AT3G60770: located in, RCA PMID:22430844
- AT3G62530: located in, RCA PMID:22430844
- AT3G62870: located in, RCA PMID:22430844
- AT4G13010 : located in, RCA PMID:22430844
- AT4G16720 (Ribosomal protein L23/L15e family protein): located in, RCA PMID:22430844
- AT4G17390: located in, RCA PMID:22430844
- AT4G18100: located in, RCA PMID:22430844
- AT4G27090: located in, RCA PMID:22430844
- AT4G34555: located in, RCA PMID:22430844
- AT4G34670: located in, RCA PMID:22430844
- AT4G39200: located in, RCA PMID:22430844
- AT5G02610: located in, RCA PMID:22430844
- AT5G02960: located in, RCA PMID:22430844
- AT5G03850: located in, RCA PMID:22430844
- AT5G04800: located in, RCA PMID:22430844
- AT5G07090: located in, RCA PMID:22430844
- AT5G08670: located in, RCA PMID:22430844
- AT5G08680: located in, RCA PMID:22430844
- AT5G08690: located in, RCA PMID:22430844
- AT5G09500: located in, RCA PMID:22430844
- AT5G09510 (Ribosomal protein S19 family protein): located in, RCA PMID:22430844
- AT5G12110: located in, RCA PMID:22430844
- AT5G15200: located in, RCA PMID:22430844
- AT5G16130: located in, RCA PMID:22430844
- AT5G18380: located in, RCA PMID:22430844
- AT5G19510: located in, RCA PMID:22430844
- AT5G19760: located in, RCA PMID:22430844
- AT5G20290: located in, RCA PMID:22430844
- AT5G26830: located in, RCA PMID:22430844
- AT5G27850: located in, RCA PMID:22430844
- AT5G28060: located in, RCA PMID:22430844
- AT5G35530: located in, RCA PMID:22430844
- AT5G39850: located in, RCA PMID:22430844
- AT5G43460: located in, RCA PMID:22430844
- AT5G45775: located in, RCA PMID:22430844
- AT5G50370: located in, RCA PMID:22430844
- AT5G55070: located in, RCA PMID:22430844
- AT5G58420: located in, RCA PMID:22430844
- AT5G59613: located in, RCA PMID:22430844
- AT5G59690: located in, RCA PMID:22430844
- AT5G59850: located in, RCA PMID:22430844
- AT5G59970: located in, RCA PMID:22430844
- AT5G60390: located in, RCA PMID:22430844
- AT5G60670: located in, RCA PMID:22430844
- AT5G62300: located in, RCA PMID:22430844
- ATCS: located in, RCA PMID:22430844
- ATL5: located in, RCA PMID:22430844
- ATMS1: located in, RCA PMID:22430844
- atp1: located in, RCA PMID:22430844
- ATP3: located in, RCA PMID:22430844
- ATP5: located in, RCA PMID:22430844
- ATPQ: located in, RCA PMID:22430844
- BBC1: located in, RCA PMID:22430844
- BIP2: located in, RCA PMID:22430844
- c-NAD-MDH1: located in, RCA PMID:22430844
- CAB1: located in, RCA PMID:22430844
- CAB2: located in, RCA PMID:22430844
- CAB3: located in, RCA PMID:22430844
- CNX1: located in, RCA PMID:22430844
- COR47 (cold-regulated 47): located in, RCA PMID:22430844
- CPN60B: located in, RCA PMID:22430844
- Cpn60beta2 (TCP-1/cpn60 chaperonin family protein): located in, RCA PMID:22430844
- CRT1a: located in, RCA PMID:22430844
- CRT1b: located in, RCA PMID:22430844
- CYP5
- CYTC-1: located in, RCA PMID:22430844
- CYTC-2: located in, RCA PMID:22430844
- EIF4A-2: located in, RCA PMID:22430844
- EIF4A1: located in, RCA PMID:22430844
- EMB2296: located in, RCA PMID:22430844
- ERD14: located in, RCA PMID:22430844
- ERO2: located in, RCA PMID:22430844
- FBA8: located in, RCA PMID:22430844
- FBR12: located in, RCA PMID:22430844
- GAPC1: located in, RCA PMID:22430844
- GAPC2: located in, RCA PMID:22430844
- GDH2: located in, RCA PMID:22430844
- GR-RBP2: located in, RCA PMID:22430844
- GSTU19: located in, RCA PMID:22430844
- HIS4: located in, RCA PMID:22430844
- HOG1: located in, RCA PMID:22430844
- HSP60: located in, RCA PMID:22430844
- LHB1B1: located in, RCA PMID:22430844
- LHB1B2: located in, RCA PMID:22430844
- LHCB2.1: located in, RCA PMID:22430844
- LHCB2.2: located in, RCA PMID:22430844
- LHCB2.3: located in, RCA PMID:22430844
- LOS1: located in, RCA PMID:22430844
- MAB1: located in, RCA PMID:22430844
- mMDH1: located in, RCA PMID:22430844
- mtHsc70-1: located in, RCA PMID:22430844
- MTHSC70-2: located in, RCA PMID:22430844
- mtLPD1: located in, RCA PMID:22430844
- mtLPD2: located in, RCA PMID:22430844
- NDPK1: located in, RCA PMID:22430844
- NDPK3: located in, RCA PMID:22430844
- P40: located in, RCA PMID:22430844
- PDIL1-1: located in, RCA PMID:22430844
- PDIL1-4: located in, RCA PMID:22430844
- PDIL1-5: located in, RCA PMID:22430844
- PFL: located in, RCA PMID:22430844
- PGK: located in, RCA PMID:22430844
- PGY2: located in, RCA PMID:22430844
- PHB3 (prohibitin 3): located in, RCA PMID:22430844
- PHB4: located in, RCA PMID:22430844
- PHT3;1: located in, RCA PMID:22430844
- RP1: located in, RCA PMID:22430844
- RPL10B: located in, RCA PMID:22430844
- RPL16A: located in, RCA PMID:22430844
- RPL16B: located in, RCA PMID:22430844
- RPL18: located in, RCA PMID:22430844
- RPL23AA : located in, RCA PMID:22430844
- RPL23AB (ribosomal protein L23AB): located in, RCA PMID:22430844
- RPL5B: located in, RCA PMID:22430844
- RPS13A: located in, RCA PMID:22430844
- RPS15 (cytosolic ribosomal protein S15): located in, RCA PMID:22430844
- RPS15A: located in, RCA PMID:22430844
- RPS18C: located in, RCA PMID:22430844
- RPS6: located in, RCA PMID:22430844
- SAC52: located in, RCA PMID:22430844
- SAG24: located in, RCA PMID:22430844
- SDH1-1: located in, RCA PMID:22430844
- SHD: located in, RCA PMID:22430844
- SPP: located in, RCA PMID:22430844
- TPI: located in, RCA PMID:22430844
- UNE5: located in, RCA PMID:22430844
- VDAC1: located in, RCA PMID:22430844
- XW6: located in, RCA PMID:22430844

Further genes annotated to more specific terms (226):
PHO1;H1 AT3G03680 AT2G47960 AT3G42180 CYP5 AT4G24530 GUT2 AT1G05785 AT2G45670 AT4G36790 NRAMP5 GPT1 AT1G12500 UTR2 AT5G03345 VAMP724 AtIPCS3 AT4G16745 BZIP28 AT5G52160 GONST3 AT4G24805 AT3G59390 AT2G15240 RABE1c
AT1G79990 AT1G67410 PS1 VSR5 KEA3 RBL5 AT3G05940 APE2 P4H5 AT5G41760 AT1G52420 RMR1 AT3G24840 AT4G10430 AT3G15480 AT4G22580 AT2G41640 AT3G51890 AT4G32530 PAH1 AT1G30890 GTG2 AT5G27330 UTR5 AT1G60970
AT3G15980 AT1G67930 GALS3 SFH12 AT2G03250 AT1G79985 AT3G03180 AT4G19975 AGD8 AT5G26740 SCAMP4 GAE3 KOM MOB1-like AT5G06050 AT3G62560 AT5G25820 AT5G05570 AT1G05720 AT2G03260 AT1G26730 AT4G35810 AtIPCS1 SHB1 AT4G25600
AT1G52360 AT4G31350 AT5G25310 AT4G03950 AT4G19970 AT1G53660 CLC-D AT5G07230 UPS5 SCAMP2 AT1G13000 VSR6 AT3G02250 AT2G03280 AT1G14020 SYP132 AT1G21370 AT5G66060 AT3G18180 CUE1 AT3G45400 RBL6 AT4G35820 AT5G65000 PCME
AT4G32640 AT2G18240 CEF AT5G59740 AT4G14740 QSOX1 AT5G52270 AT1G45688 NHX1 AT3G57380 AT5G01710 AT4G26710 RABE1e AT1G33230 UTR3 AT3G22810 RBL3 CSLG1 AT3G28490 GONST2 AT1G35350 AT1G08350 ATSLY1 AT3G07620 AT5G16210
AT5G65470 AT5G11130 AT4G31480 NPC1 AT5G06660 AT2G34840 AT5G16800 AT4G08520 AT5G42860 AT5G55950 EDA10 AT1G68470 GAE2 RPP1 AT4G35380 VSR2 AT2G25610 SCAMP3 AT5G59840 AT5G03795 AT4G33590 SARA1A AT3G49420 AT3G22290 AT5G43870
AT1G50120 AT2G43240 AT5G37000 AT3G17900 AT2G24140 VAMP726 AT4G38200 AT3G09800 AT5G19670 SAG29 MPK6 AT2G14695 AT4G25870 AT3G14410 GAE4 AT5G18850 NRAMP2 AGD9 AT4G20310 AT5G01430 QKY RBL4 AT3G57880 AT2G20760 AT1G77260
ATRER1C1 RAB8 CSLG3 AT1G15370 SUT4 PS2 AT5G20260 SAR1B ARG1 AT5G11610 AT4G17085 SAR2 AT3G10290 ICME-LIKE2 RBL7 AT1G80500 AT1G06470 AT3G60860 AT2G18180 AT1G71980 AT5G47480 BZIP17 FKD1 AT1G43580 AT3G18170
PPT2 AT1G69480 AT1G62020 KINESIN-13A AT1G30630 GTG1 AT5G62080 AT3G29060 ICME-LIKE1 COW1 DEX1 VGD1 AT1G12600 AT5G17630 AT4G31490 AT5G05010 AT2G03360 RHD3 GALS2 AT4G32790 AT4G33600 AT2G44500 MCC1 AT2G21390 AT2G03370
AT2G32295
